Set: PMC8259592-Table 1.doc-2-LYN LYN
Species: Homo sapiens
Database: Enrichr library Rummagene kinases
Study: PMC8259592
Set type: gene sets mined from supplementary tables of open-access papers
Resource: https://rummagene.com/

Genes (178):
SPARC VAV2 PRKCB DGKG PDPK2P APOA1 GNAI2 PRKCD PTK2 IL6 F2RL3 CD40LG SOS1 CALM3 FGB SERPINE1 IGF2 CD9 GNAI3 ARRB2 ITGA2B DGKK YWHAZ MMRN1 CSK
DGKQ PIK3CG ACTN4 VCL ACTN2 GP5 TYRO3 GNA15 CALU TREML1 ACTN1 ENTPD2 RASGRP2 TGFB3 PIK3CB CLU IGF1 PRKCH PPIA BRPF3 RAP1A DGKI PRKCG RAF1 DAGLA
TIMP1 RASGRP1 FYN THBS1 CX3CL1 F2R LCP2 ITPR2 SRC VWF PIK3C2B PRKCA RHOB HSPA5 TUBA4A PIK3R1 LEFTY2 PSAP GNAT3 CRK VAV1 RAP2B TRPC7 GNA11 LCK
DAGLB TGFB1 HGF RAC2 TMSB4X RHOA PLCG2 GNA14 CD63 ADRA2B LAMP2 CFD F8A1 PIK3R5 PLA2G4A ARRB1 SYK GNA12 ADAMTS13 SERPINA1 RAC1 PIK3C2G PLG TBXA2R VEGFB
KNG1 DGKH PFN1 VAV3 VEGFC GAS6 BLOC1S3 PDPK1 P2RY1 COL1A1 ITPR3 PIK3C2A DGKB APBB1IP PLEK GP1BB SERPING1 TRPC3 PIK3R6 PIK3CA THPO GNA13 CFL1 F2RL2 ITGB3
RHOG SHC1 PIK3CD CALM2 AXL SELP F5 PRKCQ GNB1 RAPGEF3 MGLL ABCC4 F8 WNT3A PDGFB SCG3 SRF ENTPD1 RAPGEF4 PRKCZ MPL ADRA2C PTPN1 TGFB2 BCAR1
AKT1 FLNA GRB2 SERPINF2 F8A3 CAP1 COL3A1 PECAM1 PLSCR1 EGF ADRA2A MAPK14 WDR1 ITPR1 LAT P2RY12 CALM1 GNAQ VEGFA GNG2 FN1 TLN1 F8A2 FCER1G GP9
MAPK1 DGKA CD40
